Organism: Homo sapiens
Source: Rat Genome Database disease ontology annotations
Evidence codes: IAGP association of genotype and phenotype; ISO sequence orthology

Genes annotated directly (2):
- TSHR-AS1 (TSHR antisense RNA 1): IAGP from ClinVar PMID:25741868
- TSHR (thyroid stimulating hormone receptor): treatment, ISO PMID:29507327

Further genes annotated to more specific terms (9):
- TTF1 (transcription termination factor 1)
- THRA (thyroid hormone receptor alpha)
- IRS4 (insulin receptor substrate 4)
- TBL1X (transducin beta like 1 X-linked)
- TSHB (thyroid stimulating hormone subunit beta)
- NKX2-5 (NK2 homeobox 5)
- TRHR (thyrotropin releasing hormone receptor)
- SLC26A4 (solute carrier family 26 member 4)
- PAX8 (paired box 8)

Disease: Congenital Nongoitrous Hypothyroidism
Identifier: DOID:9000591
Synonyms: congenital hypothyroidism due to TSH resistance; hypothyroidism due to unresponsiveness to thyrotropin; resistance to thyroid-stimulating hormone; resistance to thyrotropin; RTSH; thyrotropin resistance
Parent terms: is a congenital hypothyroidism
Child terms with annotated genes: congenital nongoitrous hypothyroidism 4 (1); congenital nongoitrous hypothyroidism 2 (3); congenital nongoitrous hypothyroidism 5 (1); congenital nongoitrous hypothyroidism 1 (1); congenital nongoitrous hypothyroidism 6 (1); congenital nongoitrous hypothyroidism 9 (1); congenital nongoitrous hypothyroidism 7 (1); congenital nongoitrous hypothyroidism 8 (1)
